# PMC4528086-elife08007s002.xlsx-Down genes-Down Regulated Genes

Organism: Homo sapiens
Source: Enrichr library Rummagene signatures
Set type: gene sets mined from supplementary tables of open-access papers
Resource: https://rummagene.com/

Labelled down (182):
ECM2, TRPC6, MYH1, SMOC2, N4BP2L1, ADH1A, NYAP1, PLEKHA7, ENPP5, SLC47A2, CHST15, NRK, PNPLA7, TACSTD2, SRD5A2, TSPOAP1, RANBP3L, SYNPO2, STEAP1B, CPZ, SLC47A1, SERPINA5, ACAN, SLC24A3, COL10A1,
MYOC, ANKRD33B, KCNA4, CYP26B1, AKAP6, FOXL2, RSPO4, CLEC12A, STEAP1, ATRNL1, COL15A1, FAM13C, NRXN2, GPX3, GREB1L, IGFBP2, NTN1, ALDH3A1, CPNE8, SERTAD4, THBS4, KCNJ6, PDE11A, SDK1, PPP4R4,
PLEKHG1, SOD3, CAPN6, RBP1, DUSP4, DNAJC6, EMB, ZNF704, SPRY1, GJA1, SFRP2, COL4A5, LYN, ARFGEF3, MAOA, RNF144A, SLC40A1, MAF, UBE2QL1, SFRP4, ZSWIM5, DIO2, RARRES2, TEC, PRSS35,
GNA14, LOXL4, GRIN3A, IRX6, CNTN1, FGFR2, PLXDC1, TNFRSF19, PLXNB3, ITGA8, APCDD1, ITIH5, TMEM176B, PTPRE, FRRS1L, IGSF10, ARHGAP28, ADAMTS5, DKK2, CLEC1B, COL4A4, ENPP4, CLEC12B, SLC25A27, SEZ6L,
PARP8, TMEM132D, MEOX2, GRIK2, PAX8, ADH1C, HOXA9, RFPL4B, NTRK2, LRATD2, DAPK1, JAM2, CLSTN2, PHKA1, DRD1, TM4SF20, MPP7, ABCG2, ADH1B, FMOD, GNAZ, NLGN4Y, A2M, CLCA2, ST8SIA2,
GPR37, AQP1, NLGN4X, SLC5A3, CLEC2D, PRUNE2, TSHR, PDGFD, PDK3, LYPD6, SAMD5, CYP39A1, SLCO4A1, EPDR1, SMPD3, TMEM176A, ANKFN1, MBP, SPON1, RIPOR2, PIEZO2, PREX2, STEAP4, LGR5, PRICKLE1,
SELENOP, PAX3, ABCA9, RERG, ADRA2A, VIT, ASIC3, GRIP2, MTUS1, INHBB, KCNA3, PDK4, P2RX6, PTGDS, LAPTM5, EGFL6, TMEM35A, AQP9, SULT1B1, NCAM1, ROBO2, TMTC1, NPTX2, GASK1B, CHI3L1,
COL4A3, PRELP, BRINP1, SYTL2, GALNT14, MASP1, SDK2

Study: PMC4528086
